ZNF184 (zinc finger protein 184)
Homo sapiens, ChEA3 tissue library, adipose

Content: genes co-expressed with the factor in samples of this tissue

Co-expressed genes (300):
CAND1, TRIM23, ZNF286A, SLC30A9, YME1L1, TMTC3, KBTBD6, COPB1, KIAA1586, TAF2, ANKRD13C, ZZZ3, SPAST, NKAPD1, SMARCAD1, MSANTD4, PHAX, ZFR, CHM, MED21, ZNF616, ZNF614, TGS1, SKIC3, USO1,
POLR2B, MAPK6, RIMOC1, DDX20, EIF2S1, FKTN, ZNF214, RARS1, DHX29, ZBTB6, TMEM184C, MIB1, TRIM37, PPP4R2, TBK1, ZNF260, ASB7, TMED7, CARNMT1, ZNF280C, RLIG1, ZKSCAN5, G3BP2, SSR1, SLC30A6,
CEBPZ, IBTK, TIPRL, MAGT1, CDC40, PALB2, C6orf120, EDEM3, FAF2, DYNC1LI1, EFR3A, ZNF627, UTP23, AASDH, FBXO45, SPTY2D1, HACD3, RAB3GAP1, ADD3, DHX32, USP38, DCAF13, CCNT1, ZNF613, CDC27,
ZUP1, PPAT, COPB2, RANBP6, DPY19L1, ZBED8L, GMPS, RPE, WDCP, ZNF468, VPS37A, ZNF146, PRKD3, CCDC43, CAPRIN1, PIGK, ZNF17, GTPBP8, SMIM13, ZNF597, C5orf22, AP1AR, STT3B, GTF3C4, VEZT,
TMEM117, TWF1, EXOC8, LZIC, MFAP3, GALNT4, TWSG1, APPBP2, TMED10, TNPO1, FBXO30, ZDHHC20, NOC3L, SIKE1, TRMT11, VTA1, LRRC58, ZNF112, ABCE1, GTF2E1, LIN54, MTDH, ZNF229, CMTR2, XRCC5,
SMAD5, MTFR1, ZNF879, CPSF3, ANKIB1, COIL, NSUN3, SIX4, HBS1L, ERGIC2, DNAJC3, PAFAH1B2, MINPP1, KLHL9, LMAN1, PIGN, MTREX, AP4E1, FBXO28, SEC23A, TOPORS, USP46, ZNF416, ARL6, DCAF17,
PTPRK, GNAI3, ZBTB11, PHF6, CAPZA1, ACAP2, EPRS1, IFT80, SMG8, MAP3K7, COG6, SPRTN, PCDH18, FNDC3A, RBBP9, MYNN, ZW10, SOCS6, SLC35A5, PRRC1, PTCD2, TMEM41B, FAM171B, SEC31A, ZNF155,
MPHOSPH9, ZNF565, POLR3B, TLCD5, ASF1A, POLR2M, WDR41, ITCH, LRRC8D, ZNF12, NDUFAF7, FERRY3, ATMIN, ZNF230, AKAP10, CLPX, RAB8B, SNX14, DPY19L3, ZNF134, GZF1, HSPA13, AASDHPPT, SMU1, XRN2,
RLIM, MAN2A1, STAM2, MIER3, BTBD1, YIPF5, TPMT, TENT5A, ZNF623, ERI1, SDAD1P1, HAUS6, FAS, IPO7, CCNG1, TBC1D19, TNPO3, RPAP3, BBS7, CLCN3, RMDN2, BZW1, ZBTB2, FSBP, RIOK1,
UBE4A, ZBTB41, PTPN13, EFCAB7, ZBTB24, ZC3H15, TTC8, ZNF639, PLEKHA8, CLDN12, ELMOD2, DESI2, DCLRE1A, TRIM2, THG1L, STYX, HCFC2, QRSL1, FASTKD2, WASHC4, ABCD3, MSH6, FBXO34, ZNF227, GNG12,
RBM12, INTS13, TMEM263, RP2, HELQ, CUL2, RNMT, TBC1D23, THUMPD3, ITGAV, ZNF45, ELP1, DSEL, SHLD3, CSNK1A1, GTF2H3, IL17RB, NIPA2, ZSCAN23, SOCS5, DNAJC13, GTF2F2, GDI2, IARS1, TARS1,
SLC35F5, SLC39A6, ZNF287, MKRN2, WDFY1, CCDC77, ZDBF2, ARMCX5, SRP72, FANCB, GATC, TOGARAM1, ZFP1, CRNKL1, THAP1, TMED2, CCDC126, SMARCA5, NANP, KLHL11, RAB10, ZNF644, PRPF40A, SGTB, CEP76
